Disease: sarcomatoid mesothelioma
Species: Mus musculus
Database: Alliance of Genome Resources disease annotations
Identifier: DOID:4488
Synonyms: malignant fibrous mesothelioma; spindled mesothelioma
Parent terms: is a malignant mesothelioma
Evidence codes: IEA electronic annotation

Associated genes (1):
- Cdkn2a (cyclin dependent kinase inhibitor 2A): implicated via orthology, IEA based on Cdkn2a (Rno)
